spore germination: normal
Saccharomyces cerevisiae S288C, Saccharomyces Genome Database phenotype annotations

The production of viable cells arising from sexual spores.

Genes whose perturbation gives this phenotype (3):
- FPR1 (peptidylprolyl isomerase FPR1): null, classical genetics PMID:1705713
- HTB1 (histone H2B): unspecified, classical genetics PMID:7026046
- HTB2 (histone H2B): unspecified, classical genetics PMID:7026046
